Gene set: chondrocyte differentiation
Species: Homo sapiens
Database: Harmonizome dataset GO Biological Process Annotations 2015
Description: The process in which a chondroblast acquires specialized structural and/or functional features of a chondrocyte. A chondrocyte is a polymorphic cell that forms cartilage. (Gene Ontology, GO_0002062)
Link: http://amigo.geneontology.org/amigo/term/GO:0002062
Set type: biological process

Genes (40):
SNX19, GPLD1, FGFR3, RUNX3, AMELX, FGFR1, IFT80, WNT10B, PTH1R, HMGA2, PRKCA, BMP2, NPPC, MAPK14, WNT5B, GDF5, TRPS1, MEF2D, ARID5A, FGF9, RUNX2, COL2A1, SIX2, NFIB, AXIN2,
MEF2C, TGFBI, TGFB1, WNT7A, OSR1, GLI2, CYTL1, SCX, SOX9, HSPG2, WNT2B, OSR2, BMP4, HES5, CREB3L2
